gel phase of basement membrane
Rattus norvegicus, Gene Ontology annotations

Gel formed of proteglycans filling the basement membrane ECM space.

Identifier: GO:0140148
Parent terms: is a external encapsulating structure; part of basement membrane
Aspect: cellular component
Evidence codes: IEA electronic annotation; TAS traceable author statement

Genes annotated directly (3):
- Agrn (agrin): located in, TAS PMID:28040522; IEA
- Hspg2 (heparan sulfate proteoglycan 2): located in, IEA
- Lama1 (laminin subunit alpha 1): located in, IEA
